Organism: Homo sapiens
Source: Harmonizome dataset GO Biological Process Annotations 2025
Set type: biological process
Association: gene-biological process associations from curated gene annotations
Measurement: association by literature curation

Genes (15):
TBX1, LHX1, IRX5, HOXA1, SIX1, TGFBR1, TGFBR2, FGFR2, NIPBL, MTHFD1, TFAP2A, PDGFRA, TWIST1, EIF4A3, MTHFD1L

Set: embryonic cranial skeleton morphogenesis
The process in which the anatomical structures of the cranial skeleton are generated and organized during the embryonic phase. (Gene Ontology, GO_0048701)
Link: http://amigo.geneontology.org/amigo/term/GO:0048701
